Organism: Homo sapiens
Source: Probes & Drugs

Targets (4):
- HTR2A (5-hydroxytryptamine receptor 2A): biochemical pActivity 6.83
- DRD2 (dopamine receptor D2): biochemical pActivity 5.19
- DRD3 (dopamine receptor D3): cellular pActivity 8.22
- HTR1A (5-hydroxytryptamine receptor 1A): biochemical pActivity 6.93

Compound: PD090116
